Organism: Homo sapiens
Source: miEAA, miRTarBase mature

microRNAs (15):
hsa-miR-1260b, hsa-miR-1268a, hsa-miR-1268b, hsa-miR-218-5p, hsa-miR-335-5p, hsa-miR-34a-5p, hsa-miR-374b-3p, hsa-miR-425-5p, hsa-miR-451b, hsa-miR-4747-5p, hsa-miR-4766-3p, hsa-miR-5196-5p, hsa-miR-6853-5p, hsa-miR-7-5p, hsa-miR-7156-3p

microRNA set: DHCR7
